microRNA set: GO0032827 negative regulation of natural killer cell differentiation involved in immune response
Species: Homo sapiens
Database: miEAA, miRWalk GO mature

microRNAs (2):
- hsa-miR-335-5p
- hsa-miR-16-5p
